TIGD4 (tigger transposable element derived 4)
Homo sapiens, ChEA3 tissue library, fibroblast

Content: genes co-expressed with the factor in samples of this tissue

Co-expressed genes (300):
SNRPCP13, CXorf66, IGKV1OR2-1, RP11-752P2.1, XXBAC-BPG170G13.31, CLEC4GP1, RP11-403P17.5, INS-IGF2, SOSTDC1, RP4-758J24.4, TAS2R10, HTR3E, SNRPCP16, OR7E14P, BRD7P1, DCSTAMP, RPL39P34, KLLN, C11orf16, PRICKLE3, EPHA7, RP11-894J14.5, TRGV5P, ANP32BP2, BTBD16,
TRGV3, SLC26A7, ZNF137P, ARL15, LRRC73, RP11-272L13.2, RP11-115N12.1, CYYR1, TEX14, RP11-64D22.1, POM121L6P, RP1-203P18.1, CTD-2026G22.1, IGFL2, KRT79, RP11-10L12.1, RP11-421E17.4, KDSR, UBL5P2, FAM151A, FOSL1P1, FAM217A, ZNF970P, RPL35P3, RP11-861E21.3,
KLHL38, DMRTA1, GTF2IP9, NDUFB10P2, KCNV2, BP-21264C1.1, RP11-434J24.2, OTUB2, AC005740.3, LYARP1, FNDC4, SLC22A14, EMID1, ENOX1, DCAF17, RP11-471G13.5, GABARAPL2, RP11-514P8.7, FSBP, CLIC5, ST13P11, RPSAP70, ANKRD55, SESN3, MCUB,
RP11-4K3__A.3, PNMA1, CTB-88F18.4, MAF, RP1-308E4.1, DEFB1, ATP6V1B1, ANKRD18B, POT1, C2CD4D, PRPS1L1, GNG5, SPINK1, RP11-241F15.1, ALG3P1, RTKN, TRGV5, ATP5PBP4, COX11, CCNG1, DUSP5P1, NDP, GATM, PSMA3, LYPLAL1,
PRSS3, SERTAD4, TRAV35, HCG9P5, ACTL10, OR5P3, ELL3, FNTAP2, SYN1, CYP2R1, MMP28, ITM2B, PPID, RP11-304C12.4, PPP1R3A, RP11-266K4.1, RP11-163O19.8, SDCBP, RP11-241F15.7, ETAA1, ST8SIA6, OR7C1, OR51E1, RP11-295P22.2, KRTAP4-12,
PLBD1, TMEM64, ST6GALNAC5, M6PR, PSMC4, RP3-468K18.6, CH17-431G21.1, SNX25P1, RP11-1281K21.1, PTCHD4, SLC6A20, ANKRD26P1, AC018755.16, TBCC, CYP4F12, GPR3, RP11-813P10.2, RP11-697E2.6, CFHR5, RUVBL1, GARIN1A, GBP7, RP11-116B19.2, RP11-157F20.1, NDUFAF4P1,
RP11-736N17.11, LYPLA2, PUS7, RP11-673D15.7, STYXL1, LRRC70, FGF20, RP11-435I10.3, CAMK1G, CLIC2, ANKRD2, DUX4L34, PDIK1L, RBP4, ZNF304, POPDC3, RP3-426I6.2, SVIP, GALNT12, AMACR, C6orf120, SPR, ITIH3, SKIL, ZC3H3,
ARMCX5, RP13-1032I1.10, TMEFF2, PHLDB3, YAE1, RP11-494M8.1, AFTPH, CLDN5, CHST10, ANKRD20A9P, HNRNPC, LMAN2L, PAIP1, LYPD2, C1GALT1, PTGER4P3, ABI3, NFE2L3, FAM117B, SHLD2P3, MBIP, NGEF, CNBP, TEK, NDUFAF4,
N4BP2L1, DENND6A, TCEA1, HIGD1C, SURF1, CPE, RP11-613M10.8, RP11-89K10.2, ZDHHC23, ADA, TNNI3, VSNL1, RP11-91P24.3, LURAP1L, PDCD6, C18orf32, HIGD1A, ANXA4, ARHGAP42, RP11-7F17.1, VSIG2, ZNF280A, IMPG2, YJU2B, HNRNPH2,
PNPLA4, PNMA6A, ZNF81, MRFAP1L1, INPP1, GLP2R, ANP32AP1, RPL7P2, ZNF439, RGS19, TSPAN3, FABP5P15, IGSF9, PRR7, PYURF, PLGLB1, CSGALNACT1, LDHAL6FP, CHMP5, MAP4K3, PLAA, ZNF607, PLGRKT, AC016734.2, ASIC3,
GCSAML, ZSCAN12P1, WNT16, OVCA2, UBQLN2, DGCR5, PTGES3L-AARSD1, NEFL, TOPORS, USP26, TSC22D1, DPAGT1, SPIN2B, CYP1A1, LMOD2, PITPNB, MRPL10, ZNF639, TMX1, TMEM170B, PRSS55, CTD-2206G10.2, RP5-849H19.2, NDFIP2, ST6GAL1,
EIF5A, METTL3, PIERCE2, CTD-2562G15.2, RP11-54O7.10, RASSF5, DNAJB9, ARID3C, NDUFB4P4, ARRDC5, MSANTD3-TMEFF1, KRT8P12, UBE2FP1, GDAP1, CD52, ZNF18, ACKR3, ODAD2P1, RP11-111F5.5, YWHAZ, MED4, YWHAQ, PDZK1, B3GAT1, AGGF1P8
